Gene list: choline catabolic process (GO:0042426)
Species: Drosophila melanogaster
Database: FlyEnrichr library GO Biological Process GeneRIF
Set type: genes linked to the term through PubMed papers that mention both

Genes (10):
- Pcyt1 (Phosphocholine cytidylyltransferase 1)
- Cds (CDP-diacylglycerol synthase)
- VGlut (Vesicular glutamate transporter)
- Kap3 (Kinesin associated protein 3)
- vtd (verthandi)
- SLC22A (SLC22A family member)
- N (Notch)
- sNPF (short neuropeptide F precursor)
- Pcyt2 (Phosphocholine cytidylyltransferase 2)
- ITP (Ion transport peptide)
